macrophage fusion (GO:0034238)
Mus musculus, miEAA, GO Annotations indirect mature

microRNAs (2):
mmu-miR-301b-3p, mmu-miR-541-5p
